Organism: Homo sapiens
Source: Enrichr library HMDB Metabolites
Set type: enzymes and proteins linked to a metabolite
Resource: http://www.hmdb.ca/downloads

Genes (13):
- B3GALT4 (beta-1,3-galactosyltransferase 4)
- B4GALNT1 (beta-1,4-N-acetyl-galactosaminyltransferase 1)
- GLB1 (galactosidase beta 1)
- GM2A (ganglioside GM2 activator)
- HEXA (hexosaminidase subunit alpha)
- HEXB (hexosaminidase subunit beta)
- LCT (lactase)
- NEU1 (neuraminidase 1)
- NEU2 (neuraminidase 2)
- NEU3 (neuraminidase 3)
- NEU4 (neuraminidase 4)
- ST3GAL5 (ST3 beta-galactoside alpha-2,3-sialyltransferase 5)
- ST8SIA1 (ST8 alpha-N-acetyl-neuraminide alpha-2,8-sialyltransferase 1)

Gene list: C61H109N3O26 (HMDB04936)
